Set: regulation of establishment of cell polarity
Species: Homo sapiens
Database: Harmonizome dataset GO Biological Process Annotations
Description: Any process that modulates the frequency, rate or extent of establishment of cell polarity. (Gene Ontology, GO_2000114)
Link: http://amigo.geneontology.org/amigo/term/GO:2000114
Set type: biological process
Association: gene-biological process associations from curated gene annotations
Measurement: association by literature curation

Genes (15):
ARFGEF1 BCAS3 CDH5 GATA3 KANK1 KIF20B KRIT1 PTK2B RACK1 RAP1B RNF41 ROCK1 ROCK2 SHTN1 WDPCP
